# phosphoribosylaminoimidazole carboxylase activity

Organism: Gallus gallus
Source: Gene Ontology annotations
Aspect: molecular function
Evidence codes: IEA electronic annotation

Catalysis of the reaction: 5-amino-1-(5-phospho-D-ribosyl)imidazole-4-carboxylate + 2 H+ = 5-amino-1-(5-phospho-D-ribosyl)imidazole + CO2.

Genes annotated directly (1):
- PAICS (phosphoribosylaminoimidazole carboxylase and phosphoribosylaminoimidazolesuccinocarboxamide synthase): enables, IEA

Identifier: GO:0004638
Parent terms: is a carboxy-lyase activity
